Organism: Homo sapiens
Source: Enrichr library Rummagene transcription factors
Set type: gene sets mined from supplementary tables of open-access papers
Resource: https://rummagene.com/

Genes (17):
HSF5 HSPA12A HTR3B IFRD1 IGDCC3 IL1R1 IL22RA1 IL27RA IMMP2L IMPG1 IMPG2 IQSEC3 IRS4 ITGA4 ITGA8 ITPR2 ITPRID1

Gene set: PMC10330983-ab-22-0432-Supplementary-Table-8.pdf-80-HSF5 HSF5
Study: PMC10330983
